GO term: proteinase-activated receptor activity
Species: Danio rerio
Database: Gene Ontology annotations
Description: A G protein-coupled receptor activity that is activated by cleavage by a serine protease, exposing a tethered ligand corresponding to the new N-terminus, which binds to the receptor and activates it.
Identifier: GO:0001648
Synonyms: protease-activated receptor activity; proteinase activated receptor activity
Parent terms: is a G protein-coupled peptide receptor activity
Child terms with annotated genes: thrombin-activated receptor activity (7)
Aspect: molecular function
Evidence codes: IDA direct assay

Genes annotated directly (1):
- f2rl1.2 (F2R like trypsin receptor 1, tandem duplicate 2): enables, IDA PMID:21181945

Further genes annotated to more specific terms (6):
f2r2.2, f2rl1.1, f2r2.1, si:dkey-163m14.6, si:dkey-163m14.2, f2rl2
